GO term: negative regulation of epithelial cell differentiation involved in kidney development
Species: Gallus gallus
Database: Gene Ontology annotations
Description: Any process that stops, prevents or reduces the frequency, rate or extent of epithelial cell differentiation involved in kidney development.
Identifier: GO:2000697
Parent terms: is a negative regulation of epithelial cell differentiation; is a regulation of epithelial cell differentiation involved in kidney development
Regulates: negatively regulates epithelial cell differentiation involved in kidney development
Child terms with annotated genes: negative regulation of nephron tubule epithelial cell differentiation (1)
Aspect: biological process
Evidence codes: IEA electronic annotation

Genes annotated directly (1):
- MMP9 (matrix metallopeptidase 9): involved in, IEA

Further genes annotated to more specific terms (1):
- OSR1 (odd-skipped related transciption factor 1)
